Organism: Drosophila melanogaster
Source: FlyEnrichr library Anatomy GeneRIF
Set type: genes linked to the term through PubMed papers that mention both

Genes (19):
- ara (araucan)
- CycE (Cyclin E)
- Doc1 (Dorsocross1)
- Doc2 (Dorsocross2)
- Doc3 (Dorsocross3)
- ds (dachsous)
- Egfr (Epidermal growth factor receptor)
- mirr (mirror)
- nab (nab)
- rn (rotund)
- salm (spalt major)
- sd (scalloped)
- sqz (squeeze)
- Stat92E (Signal-transducer and activator of transcription protein at 92E)
- tup (tailup)
- wg (wingless)
- yki (yorkie)
- zfh2 (Zn finger homeodomain 2)
- zip (zipper)

Gene set: wing hinge
